hypogonadotropic hypogonadism 5 with or without anosmia
Drosophila melanogaster, Alliance of Genome Resources disease annotations

A hypogonadotropic hypogonadism that is characterized by autosomal dominant inheritance and has material basis in heterozygous mutation in the CHD7 gene on chromosome 8q12.

Identifier: DOID:0090084
Synonyms: HH5
Parent terms: is a autosomal dominant disease; is a hypogonadotropic hypogonadism
Evidence codes: IEA electronic annotation

Associated genes (1):
- kis (kismet): implicated via orthology, IEA based on CHD7 (Hsa)
